Organism: Homo sapiens
Source: TFLink, small-scale evidence

Targets (1):
- SPAG6 (sperm associated antigen 6): inferred by curator [TRRUST]; PMID 20668334, 29087512

Transcription factor: SOX5 (SRY-box transcription factor 5)
